Transcription: general machinery: RNA Pol II: mediator
Caenorhabditis elegans, WormCat

Genes (25):
lin-25 mdt-17 mdt-31 mdt-29 dpy-22 mdt-20 mdt-27 mdt-22 mdt-1.2 cic-1 sur-2 let-19 cdk-8 mdt-15 mdt-8 let-49 mdt-18 mdt-6 mdt-21 rgr-1 mdt-11 mdt-19 mdt-4 mdt-26 mdt-10
